RP11-84A19.3
Homo sapiens, miEAA, NPInter mature

microRNAs (3):
- hsa-miR-214-5p
- hsa-miR-370-3p
- hsa-miR-668-3p
